Organism: Homo sapiens
Source: Enrichr library PFOCR Pathways 2023
Set type: genes read from a pathway figure of a published paper
Resource: https://pfocr.wikipathways.org/

Genes (9):
BCL2 PDK1 SOCS2 SRC BRAF SOCS3 PTEN GRB2 SOCS1

Gene list: PMC4975146 F3
Study: PMC4975146
